# jmjd-2 (Lysine-specific demethylase 4)

Organism: Caenorhabditis elegans
Source: TransmiR v3, ChIP-seq

Level 1: binding at a predicted promoter (50):
cel-lin-4, cel-mir-1819, cel-mir-1824, cel-mir-1829b, cel-mir-1829c, cel-mir-1832a, cel-mir-1833, cel-mir-2, cel-mir-2212, cel-mir-2216, cel-mir-2221, cel-mir-239a, cel-mir-243, cel-mir-249, cel-mir-254, cel-mir-34, cel-mir-35, cel-mir-354, cel-mir-356a, cel-mir-356b, cel-mir-36, cel-mir-37, cel-mir-38, cel-mir-39, cel-mir-40,
cel-mir-41, cel-mir-4812, cel-mir-4816, cel-mir-4920, cel-mir-4924, cel-mir-4929, cel-mir-4936, cel-mir-52, cel-mir-5546, cel-mir-5549, cel-mir-5595, cel-mir-58a, cel-mir-60, cel-mir-71, cel-mir-75, cel-mir-78, cel-mir-799, cel-mir-8186-1, cel-mir-8192, cel-mir-8196a, cel-mir-8201, cel-mir-8205, cel-mir-8211, cel-mir-84, cel-mir-86

Level 2: binding at a promoter supported by high-throughput data (12):
cel-let-7, cel-mir-229, cel-mir-54, cel-mir-55, cel-mir-56, cel-mir-64, cel-mir-65, cel-mir-66, cel-mir-73, cel-mir-74, cel-mir-800, cel-mir-8186-2
